regulation of vesicle-mediated transport
Sus scrofa, Gene Ontology annotations

Any process that modulates the rate, frequency, or extent of vesicle-mediated transport, the directed movement of substances, either within a vesicle or in the vesicle membrane, into, out of or within a cell.

Identifier: GO:0060627
Parent terms: is a regulation of cellular process; is a regulation of transport
Regulates: regulates vesicle-mediated transport
Child terms with annotated genes: regulation of exocytosis (99); regulation of vesicle fusion (26); regulation of Golgi to plasma membrane protein transport (8); regulation of receptor-mediated endocytosis (63); regulation of ER to Golgi vesicle-mediated transport (7); regulation of synaptic vesicle cycle (6); regulation of transcytosis (1); regulation of retrograde transport, endosome to Golgi (5); regulation of retrograde vesicle-mediated transport, Golgi to ER (2); regulation of early endosome to late endosome transport (12); regulation of endocytic recycling (16); regulation of caveolin-mediated endocytosis (5)
Aspect: biological process
Evidence codes: IBA biological aspect of ancestor; IEA electronic annotation; ISS sequence or structural similarity

Genes annotated directly (4):
- PLD1 (phospholipase D1): involved in, IBA
- WDR44 (WD repeat domain 44): involved in, IBA; IEA
- PLD2 (phospholipase D2): involved in, IBA
- LYSET (lysosomal enzyme trafficking factor): involved in, IEA; ISS

Genes annotated directly: involved in, IEA (6):
MBTPS1 RAB11FIP3 DYNC1LI1 LRRK2 RAB11A RAB25

Further genes annotated to more specific terms (214):
GAS1, FES, ACSL3, RACK1, POPDC1, BICD1, STXBP3, SNF8, CCDC32, WNT3A, SYT5, LYPLAL1, ZP3, SUSD4, RABEP1, PRRT2, CD63, RUFY4, EZR, DNAJC5, IQSEC3, APLN, DVL1, LOC100625711, SERPINE1,
SYT3, ARFIP1, DENND10, STX18, FGG, VAMP8, NF2, ARAP1, SYK, CPLX2, INPP5F, TPCN2, SEPTIN4, FERRY3, C3, CACNA1F, IQSEC1, CACNA1C, SPHK2, MC5R, ARHGAP44, CACNA1G, RAB5A, F2RL1, CBARP,
RINT1, SYT1, RDX, SYT10, BMP2K, ANKRD27, AP1G1, STAM, RAB3A, BAIAP3, VPS4B, USP7, VPS18, UNC13D, PROM2, DAB2, DKK1, NLGN1, SRC, UNC119, VAC14, F1RTW1, LGI3, BET1L, DOC2B,
GPR151, PRKCG, MAP2K2, LAMP1, SH3TC2, VTN, TF, SDC1, CLU, SV2C, TBC1D5, ITGB2, GREM1, PKDCC, ATP9A, MSN, HIP1, EIPR1, CHMP2A, SYT7, PLA2G3, SNX4, ANKRD13D, PTPN23, RAB27B,
DRD4, RIMBP2, RAB21, CPLX4, AKAP5, LYPLA1, PSEN1, HFE, RAB15, FGR, UBQLN2, PREPL, ANKRD13B, CNST, LDLRAP1, RNF139, MAP2K1, C2CD5, SEPTIN1, SYTL4, SYT8, DNAJC13, RIMS1, TBC1D20, SYT12,
PCSK9, RPH3A, SEPTIN5, CPLX1, AAK1, PPT1, RAB3D, PRKAR1B, ARRB1, ITGB3, CPLX3, DOC2G, RAB33B, MICAL1, NEU3, CLN3, PLA2G4E, ABHD17A, SFRP4, VAMP7, HYAL3, RAB9A, HAP1, WNT7A, SNCA,
NCDN, CSPG5, CASP3, TAMALIN, SPHK1, APOC3, EHD2, IQSEC2, ATAD1, STXBP1, ARHGAP8, RIMS3, SYT4, DTNBP1, SYT2, SMAP1, EGF, STX4, ZNRF2, ARHGAP1, SHISA5, ARC, VEGFA, SYT13, CBL,
PLLP, SNAPIN, CD84, USH1G, RNF216, ANXA1, DGKD, RAB27A, VAMP4, CACNA1I, ANKRD13A, RAP1A, CD177, FMR1, EXPH5, RAB37, IL1RAPL1, LRPAP1, FBXO45, GRIPAP1, NUMB, ATP13A2, RSPO1, ADIPOQ, SV2B,
SYT9, FLOT1, ACADS, APLNR, CCR2, ARRB2, VPS4A, KCNB1, BSN, RALA, PLCG2, DOC2A, RAB2B, GSG1L
